cad (caudal)
Drosophila melanogaster, TFLink, small- and large-scale evidence

Targets (40):
Ance, Argl, Cadps, CG11382, CG11892, CG11961, CG32043-RC, CG34032-RA, CG43894, CG44838, CG7460, CG7943, CG8675, CG9515, CG9568, cic, cpo, Dyrk3, ey, ftz, geko, goe, gw, IA-2, kni,
myo, Oatp33Ea, Oatp33Ea-RA, Prip, RpL32, salm, Smg5, SNCF, Task6, Tektin-C, tmod, tmod-RA, tmod-RC, yin, zfh2
